Organism: Homo sapiens
Source: Harmonizome dataset COMPARTMENTS Text-mining Protein Localization Evidence Scores
Set type: cellular component
Association: protein-cellular component associations from automated text-mining of biomedical literature
Measurement: association by text-mining

Genes (63):
- ITGA6 (integrin subunit alpha 6)
- COL17A1 (collagen type XVII alpha 1 chain)
- COL7A1 (collagen type VII alpha 1 chain)
- ITGB4 (integrin subunit beta 4)
- LAMB2 (laminin subunit beta 2)
- FN1 (fibronectin 1)
- SSH3 (slingshot protein phosphatase 3)
- SSH2 (slingshot protein phosphatase 2)
- LAMC2 (laminin subunit gamma 2)
- LYPD3 (LY6/PLAUR domain containing 3)
- DST (dystonin)
- AKT1 (AKT serine/threonine kinase 1)
- RAC3 (Rac family small GTPase 3)
- RAC1 (Rac family small GTPase 1)
- LAMA3 (laminin subunit alpha 3)
- KRT1 (keratin 1)
- DAG1 (dystroglycan 1)
- ITGA3 (integrin subunit alpha 3)
- SSH1 (slingshot protein phosphatase 1)
- LAMA2 (laminin subunit alpha 2)
- PDLIM4 (PDZ and LIM domain 4)
- LAMB3 (laminin subunit beta 3)
- IVL (involucrin)
- KRT13 (keratin 13)
- LAD1 (ladinin 1)
- ERBB2 (erb-b2 receptor tyrosine kinase 2)
- RPSA (ribosomal protein SA)
- ERBB3 (erb-b2 receptor tyrosine kinase 3)
- EGFR (epidermal growth factor receptor)
- AR (androgen receptor)
- PMP22 (peripheral myelin protein 22)
- HUWE1 (HECT, UBA and WWE domain containing E3 ubiquitin protein ligase 1)
- CD151 (CD151 molecule (Raph blood group))
- MGAT3 (beta-1,4-mannosyl-glycoprotein 4-beta-N-acetylglucosaminyltransferase)
- CD44 (CD44 molecule (IN blood group))
- TGFB1 (transforming growth factor beta 1)
- MST1 (macrophage stimulating 1)
- PLXNB1 (plexin B1)
- RHOA (ras homolog family member A)
- HGF (hepatocyte growth factor)
- RTKN (rhotekin)
- PRX (periaxin)
- GRB2 (growth factor receptor bound protein 2)
- CD79A (CD79a molecule)
- PLEC (plectin)
- NKX2-2 (NK2 homeobox 2)
- PAK1 (p21 (RAC1) activated kinase 1)
- ENPP2 (ectonucleotide pyrophosphatase/phosphodiesterase 2)
- RAPGEF3 (Rap guanine nucleotide exchange factor 3)
- KRT15 (keratin 15)
- GPANK1 (G-patch domain and ankyrin repeats 1)
- ITGA1 (integrin subunit alpha 1)
- NID1 (nidogen 1)
- ITGB1 (integrin subunit beta 1)
- PKP1 (plakophilin 1)
- KRT9 (keratin 9)
- CDH1 (cadherin 1)
- KRT14 (keratin 14)
- SEBOX (SEBOX homeobox)
- BMP1 (bone morphogenetic protein 1)
- LYVE1 (lymphatic vessel endothelial hyaluronan receptor 1)
- NFAT5 (nuclear factor of activated T cells 5)
- NFASC (neurofascin)

Set: integrin alpha6-beta4 complex
An integrin complex that comprises one alpha6 subunit and one beta1 subunit. (Gene Ontology, GO_0034676)
